4-hydroxy-2-oxoglutarate aldolase activity (GO:0008700)
Homo sapiens, miEAA, GO Annotations indirect mature

microRNAs (7):
hsa-miR-3190-5p, hsa-miR-3926, hsa-miR-433-5p, hsa-miR-548s, hsa-miR-6771-3p, hsa-miR-6849-3p, hsa-miR-92a-3p
